Organism: Candida albicans SC5314
Source: Gene Ontology annotations
Aspect: molecular function
Evidence codes: IBA biological aspect of ancestor; IEA electronic annotation

Genes annotated directly (3):
- CAALFM_C701400CA (uncharacterized protein): contributes to, IBA
- RRN11 (Rrn11p): enables, IEA
- RRN3 (rDNA-binding RNA polymerase I transcriptional factor): enables, IBA

GO term: RNA polymerase I general transcription initiation factor activity
A general transcription initiation factor activity that contributes to transcription start site selection and transcription initiation of genes transcribed by RNA polymerase I. Factors required for RNA polymerase I transcription initiation include upstream activation factor (UAF), core factor (CF), TATA binding protein (TBP) and RRN3. In all species characterized, RNA polymerase I transcribes a large polycistronic transcript that is processed into several mature rRNAs (3 or 4 depending on the species), including the large subunit rRNA (28S in humans), the small subunit rRNA (18S in humans), as well as one or two additional smaller rRNAs (the 5.8S rRNA in humans). In most species, this large rRNA transcript is the sole product of RNA polymerase I. However there are rare exceptions, such as Trypanosoma brucei, where RNA polymerase I also transcribes certain mRNAs.
Identifier: GO:0001181
Synonyms: general RNA polymerase I transcription factor activity; RNA polymerase I transcription general initiation factor activity
Parent terms: is a general transcription initiation factor activity
